Organism: Homo sapiens
Source: Harmonizome dataset PFOCR Pathway Figure Associations 2024
Set type: pathway
Association: protein-pathway associations extracted from figures in published literature
Measurement: association by literature curation

Genes (10):
- FAS (Fas cell surface death receptor)
- SESN1 (sestrin 1)
- BCL2 (BCL2 apoptosis regulator)
- CITED2 (Cbp/p300 interacting transactivator with ED-rich tail 2)
- CCND2 (cyclin D2)
- TNFRSF10B (TNF receptor superfamily member 10b)
- PTEN (phosphatase and tensin homolog)
- CDKN1B (cyclin dependent kinase inhibitor 1B)
- GADD45A (growth arrest and DNA damage inducible alpha)
- GADD45B (growth arrest and DNA damage inducible beta)

Set: PMC2716541__F6
Apoptosis of CD4+CD25high T Cells in Type 1 Diabetes May Be Partially Mediated by IL-2 Deprivation (Pathway Figure Optical Character Recognition, )
Study: PMC2716541
Link: https://pfocr.wikipathways.org/figures/PMC2716541__F6.html
